# Metabotropic glutamate receptor group I pathway

Organism: Rattus norvegicus
Source: PANTHER Pathway, Enrichment Map gene sets
Note: members projected from human orthologs

Genes (19):
Gna11 Gnaq Grik1 Grik5 Grin1 Grin2a Grin2b Grin2c Grin2d Grina Grm1 Grm5 Itpr1 Plcb4 Prkaca Prkacb Prkar1b Prkcb Prkx

Identifier: P00041
